autosomal dominant nonsyndromic deafness 6
Rattus norvegicus, Alliance of Genome Resources disease annotations

An autosomal dominant nonsyndromic deafness that is characterized by prelingual onset and low frequency progressive hearing loss and has material basis in mutation in the WFS1 gene on chromosome 4p16.

Identifier: DOID:0110584
Synonyms: autosomal dominant deafness 6; AUTOSOMAL DOMINANT NONSYNDROMIC HEARING LOSS 6; Deafness, Autosomal Dominant 14; Deafness, Autosomal Dominant 38; DFNA14; DFNA38
Parent terms: is a autosomal dominant nonsyndromic deafness
Evidence codes: IEA electronic annotation

Associated genes (1):
- Wfs1 (wolframin ER transmembrane glycoprotein): implicated via orthology, IEA based on WFS1 (Hsa)
